# Astro_56, allen brain

Organism: Homo sapiens
Source: Human Reference Atlas ASCT+B tables
Organ: allen brain
References: Siletti, Kimberly et al. 2022. "Transcriptomic diversity of cell types across the adult human brain." bioRxiv. https://doi.org/10.1101/2022.10.12.511898; https://doi.org/10.1101/2022.10.12.511898

Gene markers (3):
- GPC5 (glypican 5)
- OBI1-AS1 (OBI1 antisense RNA 1)
- TNC (tenascin C)

Located in: brain
